Organism: Homo sapiens
Source: miEAA, miRWalk GO mature

microRNAs (20):
hsa-let-7b-5p, hsa-let-7e-5p, hsa-let-7i, hsa-miR-135b-5p, hsa-miR-146a-5p, hsa-miR-16-5p, hsa-miR-17-5p, hsa-miR-18a-3p, hsa-miR-192-5p, hsa-miR-21-5p, hsa-miR-214-3p, hsa-miR-26a-5p, hsa-miR-26b-5p, hsa-miR-31-5p, hsa-miR-335-5p, hsa-miR-340-5p, hsa-miR-550a-3p, hsa-miR-615-3p, hsa-miR-92a-3p, hsa-miR-98-5p

microRNA set: GO0030500 regulation of bone mineralization
